WP_N_GLYCAN_BIOSYNTHESIS
Homo sapiens, MSigDB 2026.2.Hs, WikiPathways

N glycan biosynthesis

Exact source: WP5153

Members (57):
- ALG1 (ALG1 chitobiosyldiphosphodolichol beta-mannosyltransferase)
- ALG10 (ALG10 alpha-1,2-glucosyltransferase)
- ALG10B (ALG10 alpha-1,2-glucosyltransferase B)
- ALG11 (ALG11 alpha-1,2-mannosyltransferase)
- ALG12 (ALG12 alpha-1,6-mannosyltransferase)
- ALG13 (ALG13 UDP-N-acetylglucosaminyltransferase subunit)
- ALG14 (ALG14 UDP-N-acetylglucosaminyltransferase subunit)
- ALG2 (ALG2 alpha-1,3/1,6-mannosyltransferase)
- ALG3 (ALG3 alpha-1,3- mannosyltransferase)
- ALG5 (ALG5 dolichyl-phosphate beta-glucosyltransferase)
- ALG6 (ALG6 alpha-1,3-glucosyltransferase)
- ALG8 (ALG8 alpha-1,3-glucosyltransferase)
- ALG9 (ALG9 alpha-1,2-mannosyltransferase)
- B4GALT1 (beta-1,4-galactosyltransferase 1)
- B4GALT2 (beta-1,4-galactosyltransferase 2)
- B4GALT3 (beta-1,4-galactosyltransferase 3)
- DAD1 (defender against cell death 1)
- DDOST (dolichyl-diphosphooligosaccharide--protein glycosyltransferase non-catalytic subunit)
- DOLK (dolichol kinase)
- DOLPP1 (dolichyldiphosphatase 1)
- DPAGT1 (dolichyl-phosphate N-acetylglucosaminephosphotransferase 1)
- DPM1 (dolichyl-phosphate mannosyltransferase subunit 1, catalytic)
- DPM2 (dolichyl-phosphate mannosyltransferase subunit 2, regulatory)
- DPM3 (dolichyl-phosphate mannosyltransferase subunit 3, regulatory)
- FUT8 (fucosyltransferase 8)
- GANAB (glucosidase II alpha subunit)
- GMPPA (GDP-mannose pyrophosphorylase A)
- GMPPB (GDP-mannose pyrophosphorylase B)
- GPI (glucose-6-phosphate isomerase)
- MAN1A1 (mannosidase alpha class 1A member 1)
- MAN1A2 (mannosidase alpha class 1A member 2)
- MAN1B1 (mannosidase alpha class 1B member 1)
- MAN1C1 (mannosidase alpha class 1C member 1)
- MAN2A1 (mannosidase alpha class 2A member 1)
- MAN2A2 (mannosidase alpha class 2A member 2)
- MGAT1 (alpha-1,3-mannosyl-glycoprotein 2-beta-N-acetylglucosaminyltransferase)
- MGAT2 (alpha-1,6-mannosyl-glycoprotein 2-beta-N-acetylglucosaminyltransferase)
- MGAT3 (beta-1,4-mannosyl-glycoprotein 4-beta-N-acetylglucosaminyltransferase)
- MGAT4A (alpha-1,3-mannosyl-glycoprotein 4-beta-N-acetylglucosaminyltransferase A)
- MGAT4B (alpha-1,3-mannosyl-glycoprotein 4-beta-N-acetylglucosaminyltransferase B)
- MGAT4C (MGAT4 family member C)
- MGAT4D (MGAT4 family member D)
- MGAT5 (alpha-1,6-mannosylglycoprotein 6-beta-N-acetylglucosaminyltransferase)
- MGAT5B (alpha-1,6-mannosylglycoprotein 6-beta-N-acetylglucosaminyltransferase B)
- MOGS (mannosyl-oligosaccharide glucosidase)
- MPDU1 (mannose-P-dolichol utilization defect 1)
- MPI (mannose phosphate isomerase)
- PMM2 (phosphomannomutase 2)
- RFT1 (RFT1 glycolipid translocator homolog)
- RPN1 (ribophorin I)
- RPN2 (ribophorin II)
- SRD5A3 (steroid 5 alpha-reductase 3)
- ST6GAL1 (ST6 beta-galactoside alpha-2,6-sialyltransferase 1)
- ST6GAL2 (ST6 beta-galactoside alpha-2,6-sialyltransferase 2)
- STT3A (STT3 oligosaccharyltransferase complex catalytic subunit A)
- STT3B (STT3 oligosaccharyltransferase complex catalytic subunit B)
- TUSC3 (tumor suppressor candidate 3)
